# Cebpg (CCAAT/enhancer binding protein gamma)

Organism: Mus musculus
Source: RegNetwork

Targets (7):
- Atf5 (activating transcription factor 5)
- Ciita (class II transactivator)
- Csf3 (colony stimulating factor 3 (granulocyte))
- Il10 (interleukin 10)
- Il6 (interleukin 6)
- Jdp2 (Jun dimerization protein 2)
- Retn (resistin)
